Set: HS840T UPPER AERODIGESTIVE TRACT
Species: Homo sapiens
Database: Enrichr library Cancer Cell Line Encyclopedia
Set type: genes highly expressed in a cancer cell line relative to other lines
Resource: https://portals.broadinstitute.org/ccle/home

Genes (89):
- ACTG2 (actin gamma 2, smooth muscle)
- ADAM33 (ADAM metallopeptidase domain 33)
- AK5 (adenylate kinase 5)
- ANKRD35 (ankyrin repeat domain 35)
- ASPN (asporin)
- CALHM5 (calcium homeostasis modulator family member 5)
- CCBE1 (collagen and calcium binding EGF domains 1)
- CD248 (CD248 molecule)
- CHRM2 (cholinergic receptor muscarinic 2)
- CNTN3 (contactin 3)
- COL10A1 (collagen type X alpha 1 chain)
- COX7A1 (cytochrome c oxidase subunit 7A1)
- CPXM2 (carboxypeptidase X, M14 family member 2)
- CSPG4 (chondroitin sulfate proteoglycan 4)
- CTSK (cathepsin K)
- DCN (decorin)
- DIRC3 (disrupted in renal carcinoma 3)
- DSEL (dermatan sulfate epimerase like)
- EHD3 (EH domain containing 3)
- EMILIN1 (elastin microfibril interfacer 1)
- EVA1B (eva-1 homolog B)
- FBLN5 (fibulin 5)
- FGF5 (fibroblast growth factor 5)
- FOXF1 (forkhead box F1)
- GABBR2 (gamma-aminobutyric acid type B receptor subunit 2)
- GALNT15 (polypeptide N-acetylgalactosaminyltransferase 15)
- GREM2 (gremlin 2, DAN family BMP antagonist)
- GRIA3 (glutamate ionotropic receptor AMPA type subunit 3)
- GSTM5 (glutathione S-transferase mu 5)
- HGF (hepatocyte growth factor)
- HTR7P1 (5-hydroxytryptamine receptor 7 pseudogene 1)
- IGFBP5 (insulin like growth factor binding protein 5)
- INMT (indolethylamine N-methyltransferase)
- IRAG1 (inositol 1,4,5-triphosphate receptor associated 1)
- ITGA8 (integrin subunit alpha 8)
- KRTAP1-1 (keratin associated protein 1-1)
- KRTAP1-5 (keratin associated protein 1-5)
- KRTAP4-12 (keratin associated protein 4-12)
- LOC100507632
- LOC255480
- LOC400550
- LRRC15 (leucine rich repeat containing 15)
- LRRN4CL (LRRN4 C-terminal like)
- MASP1 (MBL associated serine protease 1)
- MGARP (mitochondria localized glutamic acid rich protein)
- MMP10 (matrix metallopeptidase 10)
- MMP12 (matrix metallopeptidase 12)
- MMP27 (matrix metallopeptidase 27)
- MMP3 (matrix metallopeptidase 3)
- MRGPRF (MAS related GPR family member F)
- MXRA8 (matrix remodeling associated 8)
- MYPN (myopalladin)
- NEXN-AS1 (NEXN antisense RNA 1)
- OXTR (oxytocin receptor)
- PAMR1 (peptidase domain containing associated with muscle regeneration 1)
- PCDH18 (protocadherin 18)
- PCDHGA11 (protocadherin gamma subfamily A, 11)
- PDE5A (phosphodiesterase 5A)
- PDGFRB (platelet derived growth factor receptor beta)
- PID1 (phosphotyrosine interaction domain containing 1)
- PODN (podocan)
- PRRX2 (paired related homeobox 2)
- PSG1 (pregnancy specific beta-1-glycoprotein 1)
- PSG2 (pregnancy specific beta-1-glycoprotein 2)
- PSG4 (pregnancy specific beta-1-glycoprotein 4)
- PSG5 (pregnancy specific beta-1-glycoprotein 5)
- PTGS1 (prostaglandin-endoperoxide synthase 1)
- RCN3 (reticulocalbin 3)
- RGMB (repulsive guidance molecule BMP co-receptor b)
- SCN9A (sodium voltage-gated channel alpha subunit 9)
- SGIP1 (SH3GL interacting endocytic adaptor 1)
- SH2D5 (SH2 domain containing 5)
- SSTR1 (somatostatin receptor 1)
- SVEP1 (sushi, von Willebrand factor type A, EGF and pentraxin domain containing 1)
- TBX5 (T-box transcription factor 5)
- TMEM119 (transmembrane protein 119)
- TMEM204 (transmembrane protein 204)
- TMEM35A (transmembrane protein 35A)
- TNFAIP6 (TNF alpha induced protein 6)
- TNFRSF11B (TNF receptor superfamily member 11b)
- TRIM55 (tripartite motif containing 55)
- TRPA1 (transient receptor potential cation channel subfamily A member 1)
- TRPC6 (transient receptor potential cation channel subfamily C member 6)
- TWIST2 (twist family bHLH transcription factor 2)
- VSTM4 (V-set and transmembrane domain containing 4)
- WFDC1 (WAP four-disulfide core domain 1)
- WNT5B (Wnt family member 5B)
- XG (Xg glycoprotein (Xg blood group))
- ZBTB45 (zinc finger and BTB domain containing 45)
